# ZNF827 (zinc finger protein 827)

Organism: Homo sapiens
Source: ChEA3 tissue library, prostate
Content: genes co-expressed with the factor in samples of this tissue

Co-expressed genes (300):
PARM1, STON1, SLC2A10, LSAMP, PDZRN3, VIPR1, KLK2, NEFH, ACSS1, GALNT17, SORBS2, TMPRSS2, CGNL1, SLC45A3, CBFA2T2, ZNF532, TNS1, SNED1, GTF2IRD2B, BCAS1, SLC22A23, CUX2, MYLK, SYT7, KDM5D,
INSR, ACTG2, SLC27A1, SLC15A2, ZBTB20, GARRE1, TRANK1, ANTXR2, CSRP1, CRISPLD2, SYNPO2, GPRASP1, ARID1B, IGFBP5, ITGA1, FAM120B, EEF2K, GRK3, LDLRAD4, GREB1, LPP, CSGALNACT1, IL1R1, TACC1, TMEM63A,
TPM1, PPP1R13B, GCNT2, ZNF875, SYT17, CPNE4, DDX17, SMARCA2, TAGLN, TRAPPC12, ZNF704, CPAMD8, CRY2, PPP1R12B, ACP3, MTMR3, TTLL3, SATB1, TIMP3, PARD3B, TSC22D3, FAM107A, KLK3, GTF2IRD2, SPARCL1,
ELAPOR1, RBM47, MYH11, PDE8B, ZNF814, ANO7, FARP1, RREB1, ENOSF1, MPDZ, NPHP3, KANK1, ADHFE1, SIDT2, CHRM1, PHYKPL, TNRC6B, LRCH3, GK5, ITPR1, CPED1, DACH1, GNE, CNN1, MAPK10,
SDK2, SETBP1, FRMD4A, TRPM4, ADD1, ADCY5, KIF13B, TNRC6C, ATXN1, MYO1F, CFLAR, BOC, TRPV6, TMEM220, AZGP1, TSHZ2, IGF1R, AFDN, KDR, CCDC149, KLK4, KDM4B, CEP68, ADGRA2, HECTD4,
MECP2, UTRN, IQSEC1, VMAC, SHC2, PARVA, BLTP1, PTGIS, SYNE1, SLC8A1, TRIM38, TRIM56, NWD1, NFIB, MLPH, HDAC4, SMAD4, ANKH, MEIS1, BAZ2B, GPM6B, TFDP2, ZHX2, ZSCAN18, TCF4,
ZNF589, SYTL4, NHSL2, SNRNP70, PNPLA7, ZNF587, ABAT, MTMR10, PXMP4, MYOCD, DOP1B, CHD6, CD93, ACACB, MCF2L, ECHDC2, PRKCH, CHRNA2, HOMER2, DUSP1, AHI1, NSUN7, GLB1L3, COL14A1, PPM1K,
KCNMB1, TACC2, LRIG1, SLC23A2, HGSNAT, POLR2J3, LARGE1, ALDH1A2, WFDC1, MAGI2, NUMA1, OBSL1, ZNF333, SOD3, THSD4, IKBKB, NIPAL2, LENG8, EMP2, SOBP, PBX1, PCSK7, MYO15B, GSN, ACTA2,
TGFB3, PDGFRB, SPDYE16, FBXL7, CHD9, SECISBP2, ENTREP1, CACNA1C, ITIH5, EVC, NIPAL3, NISCH, GARNL3, ITGA9, PMEPA1, BCAS3, ARSD, HEMK1, L3MBTL1, NPIPB5, CREBBP, BCAM, ZZEF1, PHF21B, CPE,
SPOCK3, CD38, AOPEP, ZBTB4, MAU2, ACOX3, LAMA4, CD302, PTPRN2, SHROOM4, CENPC, ITPKB, ZNF350, MYO9A, NKTR, CACNA1H, ZNF761, SIDT1, TSHZ3, AXIN2, AFF1, KIF5C, ZNF135, PIEZO2, BCL2L2,
CRACR2A, ZNF224, ZDHHC14, RBPMS, MAML2, MATN2, PSD4, ZNF662, PCDH18, CHN2, ZKSCAN1, PDE9A, MYBPC1, MAML3, LMAN1L, CFAP44, PALLD, PTPN18, ABI2, HOOK3, UNC5C, PNISR, MRTFB, HIC1, CSPG4P12,
IRAG1, ABCA8, GSTM2, CARD8, AHNAK, NDRG1, PGM5, VSTM4, C9orf152, GABBR1, SORBS1, SLC25A27, WDR27, EZH1, WNK4, NR4A1, CYBRD1, SPTBN1, TMEM150C, KANSL3, KATNIP, EP300, TBCK, SGSM2, C2CD3
